# (S)-citramalyl-CoA lyase activity

Organism: Xenopus laevis
Source: Gene Ontology annotations
Aspect: molecular function
Evidence codes: IEA electronic annotation

Catalysis of the reaction: (3S)-citramalyl-CoA = acetyl-CoA + pyruvate.

Genes annotated directly (1):
- clybl.L (citrate lyase beta like L homeolog): enables, IEA

Identifier: GO:0047777
Parent terms: is a oxo-acid-lyase activity
